Relations of Homo sapiens NSA2 in curated interaction databases, through Pathway Commons

NSA2 interacts with ABT1 (BioGRID) [PMID 33961781]; ACTA1 (HPRD) [PMID 11889126]; ADARB1 (BioGRID) [PMID 33961781]; ANOS1 (BioGRID) [PMID 33961781]; APOBEC3D (BioGRID) [PMID 33961781]; ATP2A2 (IntAct/BioGRID) [PMID 30021884]; ATP6V1B2 (BioGRID) [PMID 35271311]; AUH (BioGRID) [PMID 32877691]; AXL (IntAct/BioGRID) [PMID 35384245]; BRD4 (BioGRID) [PMID 30554943]; BRIX1 (BioGRID) [PMID 26344197]; CAMKK1 (IntAct/BioGRID) [PMID 26496610]; CCDC137 (BioGRID) [PMID 33961781]; CCDC140 (BioGRID) [PMID 33961781]; CCDC86 (IntAct/BioGRID) [PMID 26186194, 28514442, 33961781]; CCNF (BioGRID) [PMID 36114006]; CD9 (BioGRID) [PMID 35271311]; CFTR (IntAct) [PMID 36012204]; CGAS (BioGRID) [PMID 30471916]; CHD3 (BioGRID) [PMID 28977666]; CIT (BioGRID) [PMID 31586073]; CLTA (HPRD) [PMID 11889126]; CLTB (HPRD) [PMID 1189126]; CLTC (HPRD) [PMID 11889126]; CNBP (IntAct/BioGRID) [PMID 28514442, 33961781].
NSA2 interacts with CNTROB (IntAct/BioGRID) [PMID 26638075]; CTTN (HPRD) [PMID 17318189]; DAXX (BioGRID) [PMID 33961781]; DDRGK1 (BioGRID) [PMID 32807901]; DDX18 (BioGRID) [PMID 26344197]; DDX21 (BioGRID) [PMID 33961781]; DDX24 (BioGRID) [PMID 26344197]; DGCR8 (IntAct/BioGRID) [PMID 28514442, 33961781]; DOT1L (BioGRID) [PMID 35850772]; DYNLL1 (HPRD) [PMID 14760703]; DYNLT1 (BioGRID) [PMID 28718761]; E4F1 (IntAct/BioGRID) [PMID 28514442]; EBNA1BP2 (BioGRID) [PMID 26344197]; EIF2AK2 (IntAct/BioGRID) [PMID 32707033]; EIF2S2 (BioGRID) [PMID 26344197]; ESR1 (IntAct/BioGRID) [PMID 31527615]; ESR2 (BioGRID) [PMID 29509190]; FGF13 (BioGRID) [PMID 33961781]; FGF3 (IntAct/BioGRID) [PMID 28514442]; FGF8 (IntAct/BioGRID) [PMID 28514442]; FGFR3 (IntAct/BioGRID) [PMID 35384245]; FLT1 (IntAct/BioGRID) [PMID 35384245]; FLT3 (IntAct/BioGRID) [PMID 35384245]; FTSJ3 (BioGRID) [PMID 26344197]; FZR1 (BioGRID) [PMID 33306668].
NSA2 interacts with GNL2 (IntAct/BioGRID) [PMID 26186194, 28514442, 33961781]; GPATCH4 (IntAct/BioGRID) [PMID 28514442]; GTPBP4 (IntAct/BioGRID) [PMID 26186194, 26344197, 28514442, 33961781]; H1-1 (BioGRID) [PMID 26186194, 33961781]; H1-4 (BioGRID) [PMID 33961781]; H1-5 (BioGRID) [PMID 33961781]; H1-7 (BioGRID) [PMID 33961781]; H2AB2 (BioGRID) [PMID 33961781]; H2AB3 (BioGRID) [PMID 33961781]; H2AC11 (BioGRID) [PMID 33961781]; H2AC13 (BioGRID) [PMID 33961781]; H2AC15 (BioGRID) [PMID 33961781]; H2AC16 (BioGRID) [PMID 33961781]; H2AC17 (BioGRID) [PMID 33961781]; HIP1 (HPRD) [PMID 11063258]; HNF4A (BIND) [PMID 14988562]; HSH2D (IntAct/BioGRID) [PMID 30833792]; HTT (HPRD) [PMID 11063258]; IFI16 (IntAct/BioGRID) [PMID 25665578, 25693804]; ILF3 (BioGRID) [PMID 33961781]; INSRR (IntAct/BioGRID) [PMID 35384245]; IPO7 (BioGRID) [PMID 35271311]; IRAK3 (BioGRID) [PMID 21988832]; KLF6 (IntAct/BioGRID) [PMID 35140242]; KLF8 (IntAct/BioGRID) [PMID 35140242].
NSA2 interacts with KRR1 (BioGRID) [PMID 33961781]; LIN28A (BioGRID) [PMID 33961781]; LIN28B (BioGRID) [PMID 26186194]; LMNB1 (BioGRID) [PMID 35271311]; LMTK3 (IntAct/BioGRID) [PMID 35384245]; LYAR (BioGRID) [PMID 33961781]; MACROH2A2 (IntAct/BioGRID) [PMID 28514442]; MAGEA9 (IntAct/BioGRID) [PMID 26186194, 28514442, 33961781]; MAGEA9B (IntAct/BioGRID) [PMID 26186194, 28514442, 33961781]; MAGEB2 (BioGRID) [PMID 33961781]; MAK16 (IntAct/BioGRID) [PMID 28514442, 33961781]; MEN1 (BioGRID) [PMID 35850772]; MKI67 (IntAct/BioGRID) [PMID 26949251]; MNDA (IntAct/BioGRID) [PMID 25665578]; MRPL2 (BioGRID) [PMID 33961781]; MRPS25 (BioGRID) [PMID 33961781]; MRPS9 (BioGRID) [PMID 26186194]; MRTO4 (IntAct/BioGRID) [PMID 26186194, 26344197, 28514442]; MYBBP1A (BioGRID) [PMID 33961781]; MYC (BioGRID) [PMID 29467282, 35013218, 36424410]; MYCN (BioGRID) [PMID 35013218]; NEIL1 (BioGRID) [PMID 33961781]; NHSL3 (BioGRID) [PMID 33961781]; NIFK (BioGRID) [PMID 26344197]; NLE1 (IntAct/BioGRID) [PMID 26186194, 28514442, 33961781, 37689310].
NSA2 interacts with NOC2L (BioGRID) [PMID 26344197]; NOL12 (BioGRID) [PMID 26186194]; NOP2 (BioGRID) [PMID 26344197, 33961781]; NOP53 (IntAct/BioGRID) [PMID 28514442, 33961781]; NOP56 (BioGRID) [PMID 26344197]; NPM1 (BioGRID) [PMID 26186194, 33961781]; NPM3 (BioGRID) [PMID 33961781]; NR2C2 (BioGRID) [PMID 30463901]; NR3C1 (BioGRID) [PMID 31182584]; NUPR1 (BioGRID) [PMID 32780723]; OASL (BioGRID) [PMID 33961781]; PABPC4 (BioGRID) [PMID 26186194]; PARP1 (BioGRID) [PMID 35013556]; PDGFB (IntAct/BioGRID) [PMID 28514442, 33961781]; PES1 (BioGRID) [PMID 26344197]; PLEKHA4 (BioGRID) [PMID 31091453]; PNMA8A (BioGRID) [PMID 33961781]; PRC1 (BioGRID) [PMID 31586073]; PRKRA (BioGRID) [PMID 33961781]; PRNP (BioGRID) [PMID 36543142]; PRR11 (IntAct/BioGRID) [PMID 26186194, 28514442]; PTCD3 (BioGRID) [PMID 26186194]; PUM3 (BioGRID) [PMID 26344197]; PURG (BioGRID) [PMID 33961781]; RAF1 (BioGRID) [PMID 36244648].
NSA2 interacts with RARA (BioGRID) [PMID 26186194, 33961781]; RBM19 (BioGRID) [PMID 33961781]; RBM34 (IntAct/BioGRID) [PMID 28514442, 33961781]; RBM4 (IntAct/BioGRID) [PMID 28514442, 33961781]; RBM4B (BioGRID) [PMID 33961781]; REXO4 (BioGRID) [PMID 33961781]; RNF151 (BioGRID) [PMID 33961781]; RNF2 (BioGRID) [PMID 24457600]; RPF2 (IntAct/BioGRID) [PMID 26186194, 26344197, 28514442, 33961781]; RPL10A (BioGRID) [PMID 33961781]; RPL11 (BioGRID) [PMID 33961781]; RPL13 (BioGRID) [PMID 26186194, 26344197, 33961781]; RPL13A (BioGRID) [PMID 33961781]; RPL14 (BioGRID) [PMID 33961781]; RPL15 (BioGRID) [PMID 33961781]; RPL17 (BioGRID) [PMID 33961781]; RPL18 (IntAct/BioGRID) [PMID 28514442]; RPL18A (IntAct/BioGRID) [PMID 28514442, 33961781]; RPL19 (BioGRID) [PMID 33961781]; RPL23A (BioGRID) [PMID 33961781]; RPL26 (BioGRID) [PMID 33961781]; RPL26L1 (IntAct/BioGRID) [PMID 26186194, 28514442, 33961781]; RPL27 (BioGRID) [PMID 26344197]; RPL28 (BioGRID) [PMID 33961781]; RPL3 (BioGRID) [PMID 33961781].
NSA2 interacts with RPL30 (IntAct/BioGRID) [PMID 28514442, 33961781]; RPL31 (BioGRID) [PMID 33961781]; RPL32 (BioGRID) [PMID 33961781]; RPL35 (BioGRID) [PMID 33961781]; RPL36 (BioGRID) [PMID 33961781]; RPL37A (IntAct/BioGRID) [PMID 28514442, 33961781]; RPL4 (BioGRID) [PMID 33961781]; RPL5 (BioGRID) [PMID 26344197]; RPL7 (IntAct/BioGRID) [PMID 28514442]; RPL7A (BioGRID) [PMID 33961781]; RPL8 (BioGRID) [PMID 33961781]; RPLP0 (BioGRID) [PMID 33961781]; RPS10 (BioGRID) [PMID 33961781]; RPS14 (IntAct/BioGRID) [PMID 28514442]; RPS16 (BioGRID) [PMID 33961781]; RPS19 (BioGRID) [PMID 33961781]; RPS2 (BioGRID) [PMID 33961781]; RPS3A (BioGRID) [PMID 33961781]; RPS6 (BioGRID) [PMID 33961781]; RPS8 (BioGRID) [PMID 26186194]; RRP1B (IntAct) [PMID 20926688]; RRS1 (IntAct/BioGRID) [PMID 26186194, 28514442, 33961781]; RSL1D1 (BioGRID) [PMID 33961781]; RSL24D1 (BioGRID) [PMID 26186194]; RTCB (IntAct/BioGRID) [PMID 30833792].
NSA2 interacts with SART3 (IntAct/BioGRID) [PMID 28514442, 33961781]; SCARB2 (IntAct/BioGRID) [PMID 30833792]; SDAD1 (BioGRID) [PMID 26344197]; SERBP1 (BioGRID) [PMID 28695742]; SIRT7 (BioGRID) [PMID 22586326]; SPICE1 (IntAct/BioGRID) [PMID 26638075]; SPTAN1 (IntAct/BioGRID) [PMID 30021884]; SRP14 (BioGRID) [PMID 33961781]; SRPK1 (IntAct/BioGRID) [PMID 32707033]; SRPK2 (IntAct/BioGRID) [PMID 32707033]; SRPK3 (IntAct/BioGRID) [PMID 32707033]; SRSF1 (BioGRID) [PMID 33961781]; SRSF4 (BioGRID) [PMID 33961781]; SRSF5 (BioGRID) [PMID 33961781]; SRSF6 (BioGRID) [PMID 33961781]; SURF6 (BioGRID) [PMID 33961781]; TCERG1 (BioGRID) [PMID 35271311]; TEK (IntAct/BioGRID) [PMID 35384245]; TIPARP (BioGRID) [PMID 35439318]; TLX3 (IntAct/BioGRID) [PMID 35140242]; TMEM17 (IntAct/BioGRID) [PMID 26638075]; TMEM67 (IntAct/BioGRID) [PMID 26638075]; TYW5 (IntAct/BioGRID) [PMID 26186194, 28514442, 33961781]; UBE2A (BioGRID) [PMID 28031328]; UBE2O (BioGRID) [PMID 34921745].
NSA2 interacts with UPF1 (IntAct/BioGRID) [PMID 28514442]; UTP23 (BioGRID) [PMID 33961781]; WDR46 (BioGRID) [PMID 28514442]; YBX1 (BioGRID) [PMID 33961781]; YBX2 (BioGRID) [PMID 33961781]; ZBP1 (IntAct/BioGRID) [PMID 30833792]; ZBTB2 (BioGRID) [PMID 33301849]; ZBTB47 (BioGRID) [PMID 33961781]; ZBTB48 (IntAct/BioGRID) [PMID 28514442]; ZC3H10 (BioGRID) [PMID 33961781]; ZC3H18 (BioGRID) [PMID 29298432]; ZC3H3 (BioGRID) [PMID 26186194, 33961781]; ZC3HAV1 (IntAct/BioGRID) [PMID 28514442, 33961781]; ZCRB1 (IntAct/BioGRID) [PMID 28514442]; ZNF346 (BioGRID) [PMID 33961781]; ZNF467 (BioGRID) [PMID 33961781]; ZNF48 (BioGRID) [PMID 33961781]; ZNF574 (BioGRID) [PMID 33961781]; ZNF646 (IntAct/BioGRID) [PMID 26186194, 28514442]; ZNF668 (BioGRID) [PMID 33961781]; ZRANB1 (BioGRID) [PMID 35944360].